GO term: nuclear lamina
Species: Gallus gallus
Database: Gene Ontology annotations
Description: The fibrous, electron-dense layer lying on the nucleoplasmic side of the inner membrane of a cell nucleus, composed of lamin filaments. The polypeptides of the lamina are thought to be concerned in the dissolution of the nuclear envelope and its re-formation during mitosis. The lamina is composed of lamin A and lamin C filaments cross-linked into an orthogonal lattice, which is attached via lamin B to the inner nuclear membrane through interactions with a lamin B receptor, an IFAP, in the membrane.
Identifier: GO:0005652
Parent terms: is a cellular anatomical structure; part of nuclear envelope; part of nuclear periphery
Child terms with annotated genes: lamin filament (2)
Aspect: cellular component
Evidence codes: IBA biological aspect of ancestor; IDA direct assay; IEA electronic annotation; ISS sequence or structural similarity

Genes annotated directly (8):
- CASK (calcium/calmodulin dependent serine protein kinase): part of, IEA
- HLCS (holocarboxylase synthetase): located in, IEA
- LBR (lamin B receptor): is active in, IEA
- LMNA (lamin A/C): is active in, ISS; IBA | located in, ISS; IEA
- LMNAL (lamin A/C like): is active in, IBA | located in, IEA
- LMNB1 (lamin B1): is active in, IDA PMID:2188731; IBA; IEA | located in, IEA; ISS
- LMNB2 (lamin B2): is active in, IDA PMID:2188731; IBA | located in, IEA
- PCNA (proliferating cell nuclear antigen): located in, IEA

Further genes annotated to more specific terms (1):
- EIF6 (eukaryotic translation initiation factor 6)
